# GCACUUG

Organism: Mus musculus
Source: miEAA, miRBase Seed family mature

microRNAs (1):
mmu-miR-7222-5p
